Gene list: temporal muscle trigeminal motor cell group
Species: Mus musculus (genes given as human orthologs)
Database: Harmonizome dataset Allen Brain Atlas Adult Mouse Brain Tissue Gene Expression Profiles
Set type: tissue
Association: gene-tissue associations by differential expression of gene across tissues
Measurement: gene expression by in situ hybridization

High expression (969):
HR, PDGFD, RUNX2, RPS6KB1, ABCC10, PLAU, RBAK, COMMD9, FGF1, COQ3, TSLIG1, ABHD17A, CALR, CD55, ARL16, KIF6, PFDN4, KLHL27, HDDC2, VPS41, WDR59, NARS1, L3MBTL4, SLC37A4, PAPPA,
XKR6, CYREN, CHCHD7, NECTIN4, HAPSTR1, RHOV, MUTYH, CACYBP, NOP10, STAR, ESRP2, SLC25A30, SLC41A2, PDCD2, SCO1, FBXL18, TEX35, DHRS1, DEF6, ZNF420, ENY2, DMP1, RWDD1, AGTPBP1, TOP1MT,
RND3, LGALS1, RAMAC, C17orf67, RRN3, PSMB2, NXT1, ANO10, PACRG, CST8, MMP9, SLC22A12, CENPC, APOBR, LRRC49, CFAP70, MYOM2, TMEM150B, ACHE, CEP295, COPS3, SIMC1, HARS1, TMEM207, SUPT4H1,
RUFY1, HIF1AN, HIBCH, ADIPOR1, POLH, KCNRG, NIPBL, CPM, UFD1, TFEB, CIB2, PHTF1, RAB3GAP1, CMC1, ERH, IGSF10, RNASEH2C, COIL, CRYGS, VMP1, BLZF1, BCL2, TPD52L3, NOP14, EPC2,
C6orf47, GPR34, ITPR2, PFN3, SPA17, SAP30L, ZNF646, FLJ22184, PRPF8, TRIAP1, REG1B, TIMM8A, CFL2, MYADML2, THRSP, ACSL5, LIFR, FAM8A1, APOBEC2, SLC9A7, ST6GALNAC1, NIF3L1, TMEM50B, FKBP8, AP2M1,
NAE1, UBE2G1, PRMT9, NDUFB4, DTX3L, CYB5R1, TRIM42, COPS5, SLC45A3, TRAPPC3, DHDDS, ARMCX1, TPP2, SARM1, CALCB, TMEM185A, MTAP, IRX3, NEK7, RHBDD3, SLC27A3, NCF1, DFFA, MRPS18A, CCT6A,
PMS2, CXCR3, HNRNPH2, CYP27B1, SAXO6, LGALS8, PROSER1, GSC, ANGEL1, SLC60A2, TSKS, ZNF329, ZNF274, TRIM14, MISO1, CIDEC, TIMM10, DDX56, TMEM143, ZNF266, AGBL4, MRPL21, SPR, SLC45A1, CARD19,
GIMAP1-GIMAP5, GAL3ST1, IDI1, KCNJ14, PARVA, HSPB8, UTS2, GLYAT, CPEB1, NAA25, ESYT1, C9orf72, MAEA, PELI3, TMEM121, TMEM14C, CAPZB, SCAMP2, SLC19A2, ENTPD7, EDEM3, PRICKLE3, IARS2, NOL9, IPO11,
UBR7, ARFGEF2, HSPB2, SCRG1, PRADC1, PPIG, FHIP2A, STIP1, DNAJA4, R3HCC1L, XK, CHCHD2, GPR68, SNIP1, ITGA3, CDHR5, TRIM16, AP1M1, ITPR3, FGF23, ASXL1, SALL2, TSPAN12, NOL12, MSANTD1,
CDKN3, H1-6, BMS1, MSN, MIEN1, THG1L, ABCA6, AP5Z1, GSTM4, ZNF146, DMC1, BET1L, ITGBL1, ZSCAN22, FBXW10, TINF2, DNAJB14, LHX4, STK32A, DRC3, TCF15, WDTC1, EML4, DCAF5, SECISBP2,
TDRD9, TRAPPC2, ZNF526, ABHD16A, HECW1, WDR7, MEA1, RBM41, POLR1F, FERMT3, GANC, HTRA1, SHISA4, ACTR1A, CD164L2, NINJ1, NMUR1, CLIC3, UBE2G2, SPACA4, PHOSPHO1, DNAJC15, PCYT1A, FITM2, CCR3,
NEFL, CCDC191, ASXL2, C2orf69, SYT3, SRPRA, SYMPK, PAQR7, EIF2A, SMC1A, CGRRF1, IGHMBP2, ANKRD9, TRADD, SPEM1, TNFSF13B, PUS7L, WARS2, PTCD3, ANAPC1, ACSL6, FAM221B, FGF18, GARIN2, HPS3,
NME1, VWA5A, PPP2R2B, CEP43, C1orf116, ORC3, ARHGAP35, SCAMP1, EMC10, TTC23, OR4K2, PLAA, SYNCRIP, FSTL1, ITGA9, MCAM, PKN3, LGMN, PCGF3, POLR2B, TMEM86B, RHOBTB1, CARS1, POC5, GALC,
SYDE2, SLC5A7, ADRA1A, EMC9, CFAP20, TSEN15, UTP14A, CFAP184, ZNF652, JAK1, PPP2R5E, DOK3, ZDHHC3, P2RX6, MNS1, HELQ, LAYN, ADAM15, PIN1, CDH7, ITGB1BP2, SLC26A9, IL6ST, DCUN1D3, RBM8A,
MANBA, MEN1, FGF17, SSR2, ADAMTSL4, C6orf163, AP4B1, ITFG1, CAPN2, LPAR4, YIPF1, SLC7A14, ABCA9, MRPS10, NABP1, JAGN1, GPAT4, KCNK6, MRPL12, ZNF449, ORAI3, SUMO3, PARD3B, LCORL, SHCBP1,
CDX4, SCRN3, ABCA5, GPHN, CCDC70, KIF1A, MOV10L1, CCDC154, BOD1, BFAR, CAMK2G, RET, PDE12, PSTPIP1, MLEC, HSPB1, ACE2, EEF1AKMT1, ZDHHC1, C9orf50, NSMAF, TMEM26, AIRIM, COQ7, GLIS2,
CCDC77, FLYWCH1, CFAP77, ISG20L2, SPP2, ARIH2, MOB2, TXNRD1, SPDEF, BEND6, FAM13C, MALSU1, CCDC148, CD40LG, SERPINA6, TBX20, SMIM19, MOCS3, NELFB, IWS1, POLR1C, ELAVL1, ARB2A, WDR19, APOH,
RSL1D1, IL40, STX8, EHD3, LARP4, PRRT3, SLC10A4, HSPB6, ZC3HC1, TNXB, AASDHPPT, MTMR2, ATXN10, C19orf53, MYDGF, CMPK2, SKP1, METTL13, VPS33B, CAPN1, CLMP, BLOC1S6, CDK1, CCDC87, MPPE1,
NOP53, EIF3B, TTC33, CKAP5, CYP4F2, DHX36, ISL2, ABHD16B, EXTL2, CDKN2D, TRAPPC2L, PEAR1, TGM1, EHD4, UBE4B, STOML2, SI, GTF2B, NDUFC2, KLHL6, MBNL2, ORC5, DUS2, TREML2, TUBB1,
PRXL2B, DGCR2, DDX19B, CCR4, HFE, KCTD10, NOG, EDF1, OSBPL6, OARD1, SLC25A26, NDUFV2, MTHFD1, SPPL2C, IGDCC4, BCO1, SUGT1, P2RX5, ANGPTL4, ECSCR, RMC1, SQLE, DDX18, POMT1, TBC1D5,
TASP1, MYO18A, INS, JAK2, SYNC, TSSK1B, USP14, FAM171A2, POLR1E, FIBP, HTRA4, PPP2R2A, DAPK3, NAA10, AGK, DQX1, CSAD, GDI2, SPIRE2, MYH10, COQ6, EIF1AD, ARMH4, BTBD7, GSR,
OTUD6B, MRM1, ZFP62, TIMM50, S1PR2, DAD1, THNSL1, USP35, ACSM2A, MVD, CENPE, CAST, CAD, ENTPD2, FAM78A, COX6B1, CCDC102A, TYW1, WWP1, TMEM14A, CTHRC1, CD151, HESX1, POLM, CHRNA3,
RGP1, TTN, SLC35A5, TAL2, MAP1B, DNAJC8, PABPC1L, RARS2, HARBI1, TBCB, WNK4, UBE3D, CALHM4, KLHL40, TMOD1, CYB5D1, WRN, ADAM23, CISD3, ETNK1, MED23, LRRC75B, SNRPD1, ABRAXAS1, BRAT1,
GLO1, STX18, RPF1, SELE, EXOSC3, CRYGN, NHERF2, BTBD2, MTA3, SYDE1, CPSF3, ONECUT2, METAP1, CHRM2, TBC1D10B, TM4SF1, CCR5, SLC2A8, FCMR, UBLCP1, DIAPH1, REEP4, SLC71A1, CSTF1, SLC18A3,
UBAP1, PIK3R2, UPP2, CFAP107, CPAP, EPB41L3, ZFAND5, C2CD3, COASY, DDX10, TMEM147, GEMIN8, WTAP, SLC33A1, KRT25, MRPL16, MKKS, TFIP11, HSD3B2, NUDT15, PGAP4, KIF9, TNKS, RPL7A, PTGES3,
CD70, PTGER2, RADX, RTP4, HSPA9, GZMK, HMOX2, SACK1G, GNAT1, SEPTIN9, TMEM213, SLITRK5, TMCO6, MEP1B, CKLF, CCDC198, SF3B4, GOLIM4, DIS3L, SARNP, TK1, GOLT1A, ZC3HAV1, CHODL, NFYB,
TOGARAM1, NOM1, SUPV3L1, PKMYT1, BBLN, PRAF2, KLC1, CACNG2, PFDN2, SLC75A1, RABGEF1, AP4E1, NAPSA, FBXL9P, IPMK, MTA2, IPO8, LYRM1, PFDN1, PPL, LILRB4, NCAPD2, COQ5, ELAC2, KLRG1,
POLG2, GPR39, NFASC, FAU, ZGRF1, POR, NCK1, GIGYF2, CCDC126, C8A, UFM1, DCK, CDK8, SPRR3, CSNK1G1, EIF4E2, MTF2, CDA, SURF2, REL, TMEM106C, BCKDHB, EAF1, CASP14, CYTH1,
HCCS, SLC38A12, CHPF, SMIM1, PSMD14, PICALM, TRAPPC1, EHBP1, SMCR8, TBL3, CREB1, NUDT4, SLBP, CCL19, CPEB3, RASSF5, PLIN5, PARM1, PHB2, DMRT3, PFAS, ABCA1, SDF2, PNPLA3, RFK,
GPLD1, MAP3K6, PTOV1, CNTN2, CCR9, FBXL4, LMAN2, PAPSS2, TTK, ATP6V1D, POLA1, WAC, MCHR1, SCRN2, C8orf58, SGO1, HSD17B1, HMCN1, PSENEN, PIDD1, GPX4, RASGRP4, DTD1, PCDHB2, ST13,
C1orf159, COQ10A, TMEM135, UTS2B, ECM1, AHNAK2, PSTPIP2, ZNHIT6, GARS1, LYZL6, SEM1, AREG, INPP4A, FLT4, TMIE, VPS53, MSMO1, CAVIN3, OLFML3, RIPK1, UBE2V2, LONP2, TUBGCP4, FCER1A, ATOX1,
G3BP2, FZD9, GUK1, FCHSD1, MARK1, COX7A2L, EMC7, PAPOLB, ADAM19, OSTF1, SMG6, PCGF5, RPS6, RFT1, TMPRSS12, PARG, NAA15, ATP5IF1, ATP5MG, CCSER2, KCTD9, DUSP22, RCL1, FYB2, SPRY3,
IL22RA1, ANXA9, ZMYM1, CDV3, GHR, ACLY, AP5S1, TBC1D23, UTP11, BCAS1, AHCYL2, NDUFA8, CABLES2, SNRNP25, CLIC5, GP1BA, ARL14EP, HAUS3, FBXO42, PDCL3, FAAP24, CNDP2, MUC5B, BLTP3A, FOXA2,
MSC, SLC26A6, ZNF474, BRIX1, RPGRIP1L, FBXL15, MAGEA11, SYNDIG1, MAP7D2, SERPINA3, HSDL1, NCOA7, C3orf62, LYST, DHRS7C, TOR1B, TRPC4AP, PGF, FBXO31, SUCLG1, INTS2, CTNNAL1, TSC22D2, MYO10, WDR89,
LRRC1, FAAP20, CHLSN, MYO6, DUS1L, PIN4, ARHGEF18, AAMDC, MPC2, MMS22L, KLHDC3, KIF12, RICTOR, TNNI3K, BSCL2, IDH1, ITIH4, SMARCAL1, MED31, NPHS1, MGAT3, RAB2A, ODAD3, PCDHB11, SLC38A9,
TDP2, APPBP2, KTI12, PEX6, KHK, MRAP2, FAM107B, LIN28A, PNPLA6, SIN3B, PSMD10, FAIM2, PEX16, SPAG1, SLC36A4, CCT3, GYS1, CPA2, FBXO40, MARCHF2, ORC1, ZCRB1, COX5A, AQP9, UBR1,
DPYSL3, GPSM1, ECHS1, MROH9, ATG5, PSD4, COL5A3, ATP9A, MYORG, TTF2, AFAP1, ADPGK, CCDC186, SNPH, EMID1, PTGIS, DLAT, TUBA3E, TCF7L1, KLK14, JMJD6, SLC35G1, TEX261, SULT2B1, BCL6,
VIPAS39, TMEM126B, GFUS, FUNDC1, SULT4A1, GFRA1, PPM1A, ALDH9A1, ATP8A2, PARP3, ZNF689, YWHAB, KLHL9, SCYL1, CDH1, TXK, SMARCE1, TMX2, PGM1, SMIM20, GRIK4, RSPH14, ATPSCKMT, SLC6A4, CSGALNACT2,
CYP51A1, PDE3A, VARS1, LRRC26, ACTRT2, STAC, MIPOL1, TSTD1, RUFY4, C2CD2, RAB39B, FSHB, CAMK1D, GSS, ACBD6, BBS7, UBE4A, YIPF6, FBXO44

Low expression (620):
MFSD2B, PPEF1, OR2V2, DAPK2, PRPH2, C10orf71, TREM1, FZD4, RRAS2, F11R, PLCB3, SLC13A4, IGSF6, SESTD1, COL9A3, DNAAF6, ASXL3, CLPX, UNG, ZBTB7A, CIMIP2B, C1QB, ABL2, CEBPE, SCARF2,
SNAP29, CNKSR2, DNAJC17, TAF6, DNAH2, ADAM17, LTF, ARSJ, LOC152586, CYSLTR2, PLEKHM1, IL21R, C8orf74, B3GNT2, ZNF717, DENND10, ZNF292, FJX1, KRT15, TBX3, POU5F1, NCF2, KDM6A, MBD4, MYRIP,
TRAK2, DAPP1, NCCRP1, MPZL3, UNK, MAP3K10, HOXA9, OR6K2, RAB8B, CSHL1, TBC1D21, CLK2, EID2B, NLRC4, PHF7, SLC4A1, DNAI3, PCDHGA4, LIN9, SPACA9, OR4M1, EFCC1, SUSD1, NHERF4, BSX,
SFMBT1, HSPA12B, SPNS3, MMD2, PSAPL1, CFAP141, MBOAT1, MMS19, C12orf56, LAMA4, SOX4, GSX1, ZDHHC18, PITX3, SLC1A3, LDB1, RBPMS, TNFSF18, CCL11, ADH5, TFAP2D, CARD6, LHFPL1, EXOC6, ARSK,
POLQ, RMDN1, RSPH3, TXLNB, CTXN2, WDR74, SLPI, PNRC2, ACKR2, XKR5, RPL30, RIPOR2, FOXL1, NEURL4, ARID5A, PRG2, MAPK4, LINGO2, TENT2, RTL4, LAMC2, GLCE, ATF5, WDR73, NUP153,
IGLON5, MAP3K19, FOXA1, GPR19, MMP21, USP18, ARL4A, PPIC, MSH3, SRMS, RAD51D, ITGA8, SLC39A6, CRHR2, MYOD1, SH2D6, THBD, HNF4G, COMMD3-BMI1, IGFBPL1, MEIOC, PCDHGA10, KNL1, KLRB1, ZBED3,
RGL3, INAVA, WNT5A, PXMP2, CBLL1, OTUB2, GATA3, ARHGAP31, TOE1, SH3RF1, UTP15, PTPN1, WASF1, SLC6A6, DRC11, SBF2, GTF3C4, CCDC63, CYP17A1, C20orf173, SRD5A1, NFKBIL1, AKAP8L, MAGEB5, ABL1,
LRRC8D, CCDC180, CD37, ODAM, PHETA2, SRSF10, NTM, TRPC4, NOTO, AMER3, MID1, FLRT1, MTA1, CDKN1A, TMEM72, CCDC27, MYO1B, ACVR2A, KIF4A, BRIP1, NUPR1, OTOG, BMP6, PKD1L2, ITGA1,
PTPRK, SLC1A2, NOS3, PRR9, OR10P1, CAMKK2, CMIP, CTDSP1, WDR86, ELOVL2, SLC35F1, COPZ1, AUTS2, ABCB4, ABHD14A, C1QTNF4, OR10W1, CPSF6, BICC1, PCDHGA12, PPP6R2, FOXD1, IL10RB, OSBPL3, C11orf91,
GABRG3, CELSR1, ZNRF1, SULF1, PCDHGA1, DPPA2, HSPB7, PRKX, FADS1, BOC, MEIS3, MED13, FOXF2, RAMP2, IGF1, RMDN3, OR2T1, MSX2, TXN2, ODAD4, C11orf96, TMEM109, STON1, H2AC15, FAM217A,
STARD7, PEX11A, IFI35, TP73, SLURP1, PRR16, LSP1, CD180, MINDY4, ZNF711, ANGEL2, TMA7, KRT17, PIEZO2, C1D, ZC3H12B, GALNT14, ADGRF5, IFNE, EFCAB6, NEK8, CCSER1, CORO2B, RTN4RL1, CFAP299,
OMP, FBXL16, NAV2, ZNF384, FYB1, CCR6, ANKRD28, CRACR2A, PDP2, FER, RSAD2, DDR2, TLR9, TMEM236, RNF169, CDH11, ASB2, MAP3K21, CCDC71L, EVX1, XYLT2, IL7R, DYRK2, UTP18, CTDSPL,
NET1, TRIM6-TRIM34, SYNPO, GSAP, SLC25A44, CXCL12, ALDH3B1, PLAC1, BEX4, SLCO6A1, RGL1, OR10Q1, CRMP1, FBXO17, PPP1R16A, CDKN1B, CLEC4G, CA11, DSCAML1, TSPAN5, MEAF6, HIVEP1, KAT8, GRIK5, FAF2,
HS3ST1, ADAMTS9, TTLL3, NAT8B, CHRM1, DHX32, PDYN, DHX33, TP53RK, SIGLEC10, SYT1, TRMT1, EXOC3L2, HEXB, KIAA0753, CTSS, EP300, PSME3IP1, ZNF667, GPR179, OSBPL8, STX6, SPEF1, SSH2, AATF,
PEX26, PRKCG, RPS10, EXOSC2, OIT3, NCOR1, SGSM2, AKT2, VWA3A, CFAP74, RFX3, SLC16A9, MRPL11, FCGR2A, RAB5B, APEX2, DCX, KRT40, ADORA2B, LSM10, SRSF3, NAV1, CXADR, CWC22, SYT13,
SRD5A3, RBM15, LGSN, FHIP1B, GADD45G, COL8A2, PDGFRA, KIT, MTMR3, AGGF1, THRB, SLC22A15, ENO4, CNR1, ANKRD34A, UGT2A2, EBI3, POF1B, NFATC2IP, RHOBTB2, DLX3, TMEM151A, TDRD5, IQCF1, ZNF275,
CPSF1, TULP3, RPS6KA2, SELP, ABTB1, RAB12, CADM2, PCCA, SAG, FRAS1, IP6K2, NRARP, DXO, NDUFA7, CD300C, EIF5A, CEP112, CABP5, OR5AR1, CALB1, OPCML, GTF2I, ITPRIPL2, XIRP2, TOB1,
NUF2, GPR176, SBK3, MACO1, EPS8L1, TMEM209, TRIM35, FERMT2, FAM217B, GPM6A, PPP2R2C, DAPL1, CNPY1, GLIPR1L2, CCNY, GABPB2, TMEM196, METTL2A, LCN9, CACNB3, MEF2C, SH3BP5, XCL1, STXBP2, ADCY6,
MIER2, COL25A1, MED1, ARPC3, RAB26, FRMD6, HELZ, SLC6A3, GATA2, MS4A7, ALPI, ZNF445, CLCC1, PRF1, ATP6V0A2, GSTM1, BRDT, GALNT1, PDZD11, ITGAM, ALOX12, SNCA, SHISA9, AHCTF1, AQP5,
ING2, BPIFA1, PPP1R15B, CDC42EP4, SLITRK3, CYYR1, GEMIN4, COL1A2, PRKCE, MS4A13, SOCS3, LOXL3, GPR4, ZNF799, HRH3, ZNF25, SMCO1, STRA8, EGR3, PAMR1, FBXL6, C17orf75, TCP11L2, CDK13, SELL,
KEL, TRPC5, XBP1, LTBR, TRIP6, ZFYVE27, CNRIP1, IGFBP3, NFYA, HDGFL3, C3orf52, KRABD3, CELF4, SYCE3, PCDHGA3, BPIFA3, TMEM89, RSBN1L, ID3, IFT27, MARVELD2, PKIA, MZT2A, UPF1, CIMAP1A,
PMEPA1, HMGB4, SLC30A1, ITPKA, YRDC, TAC3, MCMDC2, COL13A1, PCK2, CD163, TRIM27, BCL11A, RPSA, BRINP2, FCGRT, AKAP3, GPX8, IFT56, ULBP1, TNFSF13, CYS1, TRHDE, ZNF296, SRPK2, PHGDH,
RNF186, DUSP9, ACAP2, IL4, CHRM4, WNT9A, BAHCC1, PSMB10, RELL1, INPPL1, SLC6A20, BTG4, LYPD3, RBL2, DCTN4, PLPPR4, PCDHGA9, SKI, PKN2, NR4A1, IGFBP4, TICAM1, RBFA, SCHIP1, JUNB,
EFHC1, FSHR, ASIC3, CLCN1, GUCY1B1, CNOT10, EEF1D, CHD2, PABPC5, LEMD3, VLDLR, DBT, LRFN5, SRP68, QTGAL, KCTD12, PCDHGA2, TRUB1, LRATD1, CFAP95, AMELY, TOM1, PPP1CA, OR56A3, CATSPER1,
LINGO1, GDF1, SAP130, ISLR, GDPD4, CAMK2A, PCDHGA11, MANSC1, SCN7A, RFX2, ZSCAN5B, PPP2R5D, PHRF1, NDC80, SFRP4, SUSD4, ZDHHC22, TMOD3, ZNF263, FAM117B
